# Astrocyte, Brain

Organism: Mus musculus
Source: CellMarker 2.0
Tissue: Brain
Condition: normal

Marker genes (624):
- Rhbdf1: experiment (PMID 33028409)
- Efhd1: experiment (PMID 33028409)
- Ncam1: experiment (PMID 33028409)
- Usp54: experiment (PMID 33028409)
- Pdgfrb: experiment (PMID 33028409)
- Dbi: experiment (PMID 33028409)
- Micall2 (MICAL-like 2): experiment (PMID 33028409)
- Nhsl1: experiment (PMID 33028409)
- Pdlim5: experiment (PMID 33028409)
- Rasgrf1: experiment (PMID 33028409)
- Gstm5: experiment (PMID 33028409)
- Fmo1: experiment (PMID 33028409)
- Agpat5: experiment (PMID 33028409)
- Sox2: experiment (PMID 34525348)
- Mpdz: experiment (PMID 33028409)
- Vim: experiment (PMID 33028409, 34314531, 34549820)
- Slc30a1: experiment (PMID 33028409)
- Plxnc1: experiment (PMID 33028409)
- Lclat1: experiment (PMID 33028409)
- Fam171b (family with sequence similarity 171, member B): experiment (PMID 33028409)
- Htra1 (HtrA serine peptidase 1): experiment (PMID 29483282)
- Pals1: reported as Mpp5; experiment (PMID 33028409)
- Pde1b: experiment (PMID 33028409)
- Ccdc141: experiment (PMID 33028409)
- Sardh: experiment (PMID 33028409)
- Kctd5: experiment (PMID 33028409)
- Kcne1: experiment (PMID 34314531)
- Maoa: experiment (PMID 33028409)
- Flot2: experiment (PMID 33028409)
- Tmed1: experiment (PMID 33028409)
- Camsap1: experiment (PMID 18756519, 22095662)
- Ankrd40: experiment (PMID 33028409)
- Lrig1: experiment (PMID 33028409)
- Tril: single-cell sequencing (PMID 29024657)
- Ca2: reported as Ca2; experiment (PMID 33028409)
- Atp13a4: single-cell sequencing (PMID 29024657)
- Lamc1: experiment (PMID 33028409)
- Sema6d: experiment (PMID 33028409)
- 44622: experiment (PMID 33028409)
- Slc12a4: experiment (PMID 33028409)
- Acadvl (acyl-Coenzyme A dehydrogenase, very long chain): experiment (PMID 33028409)
- Tbc1d10a: experiment (PMID 33028409)
- Ppp2r2b: experiment (PMID 33028409)
- Plxnb1: experiment (PMID 33028409)
- Ttyh3: experiment (PMID 33028409)
- Ttc9: experiment (PMID 33028409)
- Msmo1: reported as Sc4mol; single-cell sequencing (PMID 29024657)
- Pbxip1: experiment (PMID 33028409)
- Dag1: experiment (PMID 33028409)
- Gpm6b: experiment (PMID 33028409)
- Cpm: experiment (PMID 33028409)
- Rgs7: experiment (PMID 33028409)
- Grm5: experiment (PMID 33028409)
- Ikbip: experiment (PMID 33028409)
- Add3: experiment (PMID 33028409)
- Trim9: experiment (PMID 33028409); single-cell sequencing (PMID 29024657)
- Vwa8: experiment (PMID 33028409)
- S1pr1: experiment (PMID 33028409); single-cell sequencing (PMID 29024657)
- Immt: experiment (PMID 33028409)
- Bltp2: reported as Kiaa0100; experiment (PMID 33028409)
- Ugt1a6a: reported as Ugt1a6; experiment (PMID 33028409)
- Capns1: experiment (PMID 33028409)
- Pld2: experiment (PMID 33028409)
- Zhx2: experiment (PMID 33028409)
- L3hypdh: experiment (PMID 33028409)
- Pmm1: experiment (PMID 33028409)
- Golim4: experiment (PMID 33028409)
- Gsta4: experiment (PMID 33028409)
- Ptn: experiment (PMID 33028409)
- Cdc42ep4: experiment (PMID 33028409)
- Glial fibrillary acidic protein: experiment (PMID 11455251)
- Elovl5: experiment (PMID 33028409)
- Pdlim3: experiment (PMID 33028409)
- Akt2: experiment (PMID 33028409)
- Vcam1: experiment (PMID 33028409)
- Atp1b2: experiment (PMID 28373281, 33028409); single-cell sequencing (PMID 29024657)
- Mmut: reported as Mut; experiment (PMID 33028409)
- Carmil1: reported as Lrrc16a; experiment (PMID 33028409)
- Cpt2: experiment (PMID 33028409)
- Pnisr: reported as Sfrs18; single-cell sequencing (PMID 29024657)
- Amer2: experiment (PMID 33028409)
- Cyp4f15: experiment (PMID 33028409)
- Vimentin: experiment (PMID 23026192)
- Wipi1 (WD repeat domain, phosphoinositide interacting 1): experiment (PMID 33028409)
- Pttg1 (pituitary tumor-transforming gene 1): experiment (PMID 34899682)
- Mtm1: experiment (PMID 33028409)
- Tst: experiment (PMID 33028409)
- Aldh1a2: experiment (PMID 33028409)
- Ptprz1: experiment (PMID 33028409)
- Dclk1 (doublecortin-like kinase 1): single-cell sequencing (PMID 29024657)
- Abcd2: experiment (PMID 33028409)
- Pdlim4: experiment (PMID 33028409)
- Ppp1r1a: experiment (PMID 33028409)
- Oat: experiment (PMID 33028409)
- Ctnnd2: experiment (PMID 33028409)
- Fgfr3: experiment (PMID 33028409, 34289357, 34549820); single-cell sequencing (PMID 29024657)
- Hells: experiment (PMID 34314531)
- P3h1: reported as Lepre1; experiment (PMID 33028409)
- Sdsl: experiment (PMID 33028409)
- Naprt: experiment (PMID 33028409)
- Capzb: experiment (PMID 33028409)
- Cnot12: experiment (PMID 33028409)
- Ift122: experiment (PMID 33028409)
- Ech1: experiment (PMID 33028409)
- Nat1: experiment (PMID 33028409)
- Hacd3: experiment (PMID 33028409)
- Dock1: experiment (PMID 33028409)
- Gli3: experiment (PMID 33685491)
- Ptpra (protein tyrosine phosphatase receptor type A): experiment (PMID 33028409)
- Kidins220: experiment (PMID 33028409)
- Gm9925: single-cell sequencing (PMID 29024657)
- Pcp4l1: experiment (PMID 33028409)
- Pacsin3 (protein kinase C and casein kinase substrate in neurons 3): experiment (PMID 33028409)
- Pdpn: experiment (PMID 25470350)
- Trps1: experiment (PMID 33028409)
- Nudt2 (nudix hydrolase 2): experiment (PMID 33028409)
- Cbr3: experiment (PMID 33028409)
- Rsph9: experiment (PMID 33028409)
- Prex1: experiment (PMID 33028409)
- Kyat3: reported as Ccbl2; experiment (PMID 33028409)
- Foxred1 (FAD-dependent oxidoreductase domain containing 1): experiment (PMID 33028409)
- Camk2g: experiment (PMID 33028409)
- Hepacam: experiment (PMID 33028409)
- Adcy8: experiment (PMID 33028409)
- Clcc1: experiment (PMID 33028409)
- Utrn: experiment (PMID 33028409)
- Tns1: experiment (PMID 33028409)
- Cst3: experiment (PMID 33028409)
- Cyp7b1: experiment (PMID 33028409)
- Gstz1: experiment (PMID 33028409)
- Ttc21b: experiment (PMID 33028409)
- Slc7a10: experiment (PMID 33028409); single-cell sequencing (PMID 29024657)
- Phactr4: experiment (PMID 33028409)
- Agxt: reported as AGT; experiment (PMID 35381189)
- Raver2: experiment (PMID 33028409)
- Slc27a1: experiment (PMID 33028409); single-cell sequencing (PMID 29024657)
- Ccdc90b: experiment (PMID 33028409)
- Bola3: experiment (PMID 33028409)
- Sfxn5: experiment (PMID 33028409)
- Ngef: experiment (PMID 33028409)
- Gcsh: experiment (PMID 33028409)
- Acss1: experiment (PMID 33028409)
- Adk (adenosine kinase): experiment (PMID 33028409)
- Btd: experiment (PMID 33028409)
- Arap2: experiment (PMID 33028409)
- Actn1: experiment (PMID 33028409)
- Wdr19: experiment (PMID 33028409)
- Fam168a (family with sequence similarity 168, member A): experiment (PMID 33028409)
- Limd1 (LIM domains containing 1): experiment (PMID 33028409)
- ACSA-2: experiment (PMID 28317180)
- Tom1l2: experiment (PMID 33028409)
- Decr1: experiment (PMID 33028409)
- Etfdh: experiment (PMID 33028409)
- Paqr7: single-cell sequencing (PMID 29024657)
- Clic6: experiment (PMID 33028409)
- Myh14: experiment (PMID 33028409)
- Slc6a11: experiment (PMID 31411560, 33028409); single-cell sequencing (PMID 29024657)
- S100β: experiment (PMID 34494546, 34525348)
- Id1: experiment (PMID 35381189)
- Gm20441: experiment (PMID 33028409)
- Peak1 (pseudopodium-enriched atypical kinase 1): experiment (PMID 33028409)
- Kif1c: experiment (PMID 33028409)
- Acss2: experiment (PMID 33028409)
- Dhcr7: experiment (PMID 33028409)
- Mfge8: experiment (PMID 33028409); single-cell sequencing (PMID 29024657)
- Klhl25: experiment (PMID 33028409)
- Grm3: experiment (PMID 33028409)
- Vhl: experiment (PMID 33028409)
- Tmem259: experiment (PMID 33028409)
- Apoe: experiment (PMID 33028409)
- Slc6a17: experiment (PMID 33028409)
- Adgrg1: reported as Gpr56; experiment (PMID 33028409)
- Dync2h1: experiment (PMID 33028409)
- Ppp2r5a: experiment (PMID 33028409)
- Oxa1l: experiment (PMID 33028409)
- Pnpla6 (patatin-like phospholipase domain containing 6): experiment (PMID 33028409)
- Lfng: single-cell sequencing (PMID 29024657)
- Ppfia1: experiment (PMID 33028409)
- Oxnad1: experiment (PMID 33028409)
- Dhrs1: experiment (PMID 33028409)
- Nqo1: experiment (PMID 33028409)
- Slc6a1: experiment (PMID 33028409, 34465358); single-cell sequencing (PMID 29024657)
- Hmgcr: experiment (PMID 33028409)
- Them4: experiment (PMID 33028409)
- Nadk: experiment (PMID 33028409)
- Tcea3: experiment (PMID 34899682)
- Prex2: experiment (PMID 33028409)
- Aldh4a1: experiment (PMID 33028409)
- Lats1: experiment (PMID 33028409)
- Bckdha (branched chain ketoacid dehydrogenase E1, alpha polypeptide): experiment (PMID 33028409)
- Plcb3: experiment (PMID 33028409)
- Ednrb: experiment (PMID 33028409); single-cell sequencing (PMID 29024657)
- Tnc: experiment (PMID 33028409)
- Gpt: experiment (PMID 33028409)
- S100 beta: experiment (PMID 23026192)
- Nrxn1: experiment (PMID 33028409)
- Survivin: experiment (PMID 34459315)
- Mboat2: experiment (PMID 33028409)
- Smpd2: experiment (PMID 33028409)
- A2m: reported as A2mp; experiment (PMID 33028409)
- Sox10: experiment (PMID 35063020)
- Mical1: experiment (PMID 33028409)
- Acot2: experiment (PMID 33028409)
- Mast4: experiment (PMID 33028409)
- Sorcs2: experiment (PMID 33028409)
- Nat8f1: reported as Cml1; experiment (PMID 33028409)
- Ahcyl1: experiment (PMID 33028409)
- Gpld1: single-cell sequencing (PMID 29024657)
- Ppp2r3a (protein phosphatase 2, regulatory subunit B'', alpha): experiment (PMID 33028409)
- Tmem176b (transmembrane protein 176B): experiment (PMID 33028409)
- Slc14a1 (solute carrier family 14 (urea transporter), member 1): experiment (PMID 33028409)
- Syt11 (synaptotagmin XI): experiment (PMID 33028409)
- Eci2: experiment (PMID 33028409)
- Ncan: experiment (PMID 33028409)
- Palld: experiment (PMID 33028409)
- Pcdhgb6: experiment (PMID 33028409)
- Gpd2: experiment (PMID 33028409)
- Aldh1l1: experiment (PMID 35226341)
- Slc25a18: experiment (PMID 33028409)
- Egfr: experiment (PMID 33028409)
- Aldh7a1: experiment (PMID 33028409)
- Sigmar1: experiment (PMID 33028409)
- Tjp2 (tight junction protein 2): experiment (PMID 33028409)
- Acsl6: experiment (PMID 33028409); single-cell sequencing (PMID 29024657)
- Sox21: experiment (PMID 33028409)
- Ass1: experiment (PMID 33028409)
- Spire1: experiment (PMID 33028409)
- Cdh2: experiment (PMID 33028409)
- Slc39a12: experiment (PMID 33028409); single-cell sequencing (PMID 29024657)
- Eva1a: single-cell sequencing (PMID 29024657)
- Ttyh1: experiment (PMID 33028409)
- Nherf1: experiment (PMID 33028409)
- Chpt1: experiment (PMID 33028409)
- Bcl2: experiment (PMID 33028409)
- Yap1: experiment (PMID 33028409)
- Slc38a3: experiment (PMID 33028409)
- Adcyap1r1: experiment (PMID 33028409)
- Gjb6: experiment (PMID 32327644, 34314531); single-cell sequencing (PMID 29024657)
- Nrbp2 (nuclear receptor binding protein 2): experiment (PMID 33028409)
- Pltp (phospholipid transfer protein): experiment (PMID 33028409)
- Suox: experiment (PMID 33028409)
- Il17a: reported as IL-17; review (PMID 35296090)
- Abcc8: experiment (PMID 33028409)
- Nde1: experiment (PMID 33028409)
- Fhl1: experiment (PMID 33028409)
- Cpt1a: experiment (PMID 33028409)
- Clec16a: experiment (PMID 33028409)
- Arhgef4: experiment (PMID 33028409)
- Uqcrh: experiment (PMID 33028409)
- Phkb: experiment (PMID 33028409)
- Dpy19l3: experiment (PMID 33028409)
- Prdx6: experiment (PMID 33028409)
- Nlrx1: experiment (PMID 33028409)
- Eepd1: experiment (PMID 33028409)
- Sptan1 (spectrin alpha, non-erythrocytic 1): experiment (PMID 33028409)
- Gulp1: experiment (PMID 33028409)
- Vps13d: experiment (PMID 33028409)
- Arhgef18: experiment (PMID 33028409)
- Nwd1: experiment (PMID 33028409)
- Acsbg1: experiment (PMID 33028409, 35038242)
- Prom1: experiment (PMID 33028409)
- Acadm: experiment (PMID 33028409)
- Lgalsl: experiment (PMID 33028409)
- Ptprg: experiment (PMID 33028409)
- Cald1: experiment (PMID 33028409)
- Arhgap21 (Rho GTPase activating protein 21): experiment (PMID 33028409)
- Cpe: experiment (PMID 33028409)
- Hacl1: experiment (PMID 33028409)
- Tm7sf2: experiment (PMID 33028409)
- Glud1: experiment (PMID 33028409)
- Fkbp9: experiment (PMID 33028409)
- Slc25a20: experiment (PMID 33028409)
- Serpinh1: experiment (PMID 33028409)
- Coro2b: experiment (PMID 33028409)
- Inpp5j: experiment (PMID 33028409)
- Msi2: experiment (PMID 33028409)
- Bag3: experiment (PMID 33028409)
- Maob: experiment (PMID 33028409)
- Btbd17: experiment (PMID 33028409)
- Fdft1: experiment (PMID 33028409)
- Map2 (microtubule-associated protein 2): experiment (PMID 33028409)
- Bcar3: experiment (PMID 33028409)
- Dlg5: experiment (PMID 33028409)
- Nadk2: experiment (PMID 33028409)
- Ldh111: experiment (PMID 34087164)
- Itga7: experiment (PMID 33028409)
- Timm21 (translocase of inner mitochondrial membrane 21): experiment (PMID 33028409)
- Glipr2: experiment (PMID 33028409)
- Myl9: experiment (PMID 33028409)
- B3gnt2: reported as B3gnt1; experiment (PMID 33028409)
- Pon2 (paraoxonase 2): experiment (PMID 33028409)
- Entpd2 (ectonucleoside triphosphate diphosphohydrolase 2): experiment (PMID 33028409); single-cell sequencing (PMID 29024657)
- Hesx1: experiment (PMID 34459315)
- Ptpn13: experiment (PMID 33028409)
- Nfia: experiment (PMID 32866962, 34549820)
- Smim8: experiment (PMID 33028409)
- Wasf3: experiment (PMID 33028409)
- Ca3: reported as Ca3; experiment (PMID 33028409)
- Pfkm: experiment (PMID 33028409)
- Vegfa: single-cell sequencing (PMID 29024657)
- Dmd: experiment (PMID 33028409)
- Hadh: experiment (PMID 33028409)
- Acsl3: single-cell sequencing (PMID 29024657)
- Agl: experiment (PMID 33028409)
- Fgf1: experiment (PMID 33028409)
- Yes1: experiment (PMID 33028409)
- S100b: experiment (PMID 34087164)
- Trak1: experiment (PMID 33028409)
- Map4: experiment (PMID 33028409)
- Csrp2: experiment (PMID 33028409)
- Lingo1: experiment (PMID 33028409)
- Folh1: experiment (PMID 33028409)
- Pex2: experiment (PMID 33028409)
- Flnc: experiment (PMID 33028409)
- Tagln: experiment (PMID 33028409)
- Psd2: experiment (PMID 33028409)
- Lpp: experiment (PMID 33028409)
- Arhgef12: experiment (PMID 33028409)
- Acot11: experiment (PMID 33028409)
- Hacd2: reported as Ptplb; single-cell sequencing (PMID 29024657)
- Parp12: experiment (PMID 33028409)
- Lama4: experiment (PMID 33028409)
- Gnao1: experiment (PMID 33028409)
- Or1j21: reported as ID3; experiment (PMID 35381189)
- Tsc22d4: experiment (PMID 33028409)
- Acot1: experiment (PMID 33028409)
- Crtc3: experiment (PMID 33028409)
- Gpr37l1: experiment (PMID 33028409, 35136958); single-cell sequencing (PMID 29024657)
- Fabp5: experiment (PMID 33028409)
- Kank2: experiment (PMID 33028409)
- Gstm1: experiment (PMID 33028409)
- Bcan (brevican): experiment (PMID 33028409); single-cell sequencing (PMID 29024657)
- Mlc1: experiment (PMID 33028409)
- Kcnq4 (potassium voltage-gated channel, subfamily Q, member 4): experiment (PMID 34314531)
- Pcx: experiment (PMID 33028409)
- Slitrk2: experiment (PMID 33028409)
- Sec14l2 (SEC14-like lipid binding 2): experiment (PMID 33028409)
- Pgm5: experiment (PMID 33028409)
- Cmbl: experiment (PMID 33028409)
- Hmgcs2: experiment (PMID 33028409)
- Rtn3: experiment (PMID 33028409)
- Lrp4: experiment (PMID 33028409)
- Cnn3: experiment (PMID 33028409)
- Dctn1: experiment (PMID 33028409)
- Nrcam: experiment (PMID 33028409)
- Clu: experiment (PMID 33028409)
- Dhrs4: experiment (PMID 33028409)
- Irs1: experiment (PMID 33028409)
- Clybl: experiment (PMID 33028409)
- Pgghg: reported as Athl1; experiment (PMID 33028409)
- Il6st: experiment (PMID 33028409)
- Fga: experiment (PMID 33028409)
- Lrrc8a: experiment (PMID 33028409)
- Nudt12: experiment (PMID 33028409)
- Pxmp2: experiment (PMID 33028409)
- Enpep: experiment (PMID 33028409)
- Mmab: experiment (PMID 33028409)
- Zcchc24: experiment (PMID 33028409)
- H3c1: reported as Hist1h3a; experiment (PMID 33028409)
- Caskin2: experiment (PMID 33028409)
- Hsd11b1: experiment (PMID 33028409)
- Cth: experiment (PMID 33028409)
- Ctnnb1: experiment (PMID 33028409)
- Wwc1: experiment (PMID 33028409)
- Lxn: experiment (PMID 33028409)
- Myo6: experiment (PMID 33028409)
- Ak4: experiment (PMID 33028409)
- Nkain4: single-cell sequencing (PMID 29024657)
- Limch1: experiment (PMID 33028409)
- Arhgap32: experiment (PMID 33028409)
- Fjx1 (four jointed box 1): single-cell sequencing (PMID 29024657)
- Sep9: experiment (PMID 33028409)
- Gm3764: single-cell sequencing (PMID 29024657)
- Ptdss2: experiment (PMID 33028409)
- Nes (nestin): experiment (PMID 33028409)
- Rgs20: experiment (PMID 33028409)
- Kcnj10: experiment (PMID 33028409)
- Mavs (mitochondrial antiviral signaling protein): experiment (PMID 33028409)
- Cep350: experiment (PMID 33028409)
- Pkd2: experiment (PMID 33028409)
- Ctnna1: experiment (PMID 33028409)
- Gucy1a1: reported as Gucy1a3; experiment (PMID 33028409)
- 9530068E07Rik: reported as Kct2; experiment (PMID 33028409)
- Edil3: experiment (PMID 33028409)
- Fars2: experiment (PMID 33028409)
- Slc1a4: experiment (PMID 33028409)
- Prxl2a: reported as Fam213a; experiment (PMID 33028409)
- Sh3pxd2b: experiment (PMID 33028409)
- Taco1: experiment (PMID 33028409)
- Ntsr2: experiment (PMID 32221280)
- Sox9: experiment (PMID 34719691)
- Aqp4 (aquaporin 4): experiment (PMID 34719691)
- Pcdh10 (protocadherin 10): experiment (PMID 33028409)
- Acaa2: experiment (PMID 33028409)
- Cdc42ep1: experiment (PMID 33028409)
- Acad12: experiment (PMID 33028409)
- Tlcd1: single-cell sequencing (PMID 29024657)
- Amt: experiment (PMID 33028409)
- Nsdhl: experiment (PMID 33028409)
- Cbs: experiment (PMID 33028409)
- Aspa: experiment (PMID 33028409)
- Dtna: experiment (PMID 33028409)
- Rsph4a: experiment (PMID 33028409)
- Acadsb: experiment (PMID 33028409)
- Slc13a3: experiment (PMID 33028409)
- Sh3bgrl2: experiment (PMID 33028409)
- Arnt2 (aryl hydrocarbon receptor nuclear translocator 2): experiment (PMID 33028409)
- Sqle: experiment (PMID 33028409)
- Ctnnbip1: experiment (PMID 33028409)
- Phgdh: experiment (PMID 33028409)
- Dennd4c (DENN domain containing 4C): experiment (PMID 33028409)
- Fgd6: experiment (PMID 33028409)
- Csrp1: experiment (PMID 33028409)
- Rftn2: experiment (PMID 33028409)
- P4ha3: experiment (PMID 33028409)
- Fads2: experiment (PMID 33028409)
- Crot: experiment (PMID 33028409)
- Papss2: experiment (PMID 33028409)
- Agt (angiotensinogen): experiment (PMID 33028409); single-cell sequencing (PMID 29024657)
- Gpt2: experiment (PMID 33028409)
- Ckm: experiment (PMID 33028409)
- Kncj10: experiment (PMID 32327644)
- Hspa2: experiment (PMID 33028409)
- Upp1 (uridine phosphorylase 1): experiment (PMID 33028409)
- Myo10: experiment (PMID 33028409)
- Sdc4: single-cell sequencing (PMID 29024657)
- Cyp2j9: experiment (PMID 33028409)
- Ddhd1: experiment (PMID 33028409); single-cell sequencing (PMID 29024657)
- Ehhadh: experiment (PMID 33028409)
- Tpmt: experiment (PMID 33028409)
- Mmd2: experiment (PMID 33028409)
- Sntb1: experiment (PMID 33028409)
- Slc4a4: experiment (PMID 33028409); single-cell sequencing (PMID 29024657)
- Macf1: experiment (PMID 33028409)
- Nacc2: experiment (PMID 33028409)
- Agpat3: experiment (PMID 33028409)
- Alpl: experiment (PMID 33028409)
- Gria2: single-cell sequencing (PMID 29024657)
- Fbxo2 (F-box protein 2): experiment (PMID 33028409)
- Cul7: experiment (PMID 33028409)
- Soat1: experiment (PMID 33028409)
- Pla2g7: experiment (PMID 33028409); single-cell sequencing (PMID 29024657)
- Kcnq1: experiment (PMID 34314531)
- Ube2f: experiment (PMID 33028409)
- Prodh: experiment (PMID 33028409)
- Suclg2: experiment (PMID 33028409)
- Crym: experiment (PMID 33028409)
- Csdc2: experiment (PMID 33028409)
- Slc7a11: single-cell sequencing (PMID 29024657)
- Tcaf2: reported as Fam115c; experiment (PMID 33028409)
- Mpc1: experiment (PMID 33028409)
- Caskin1 (CASK interacting protein 1): experiment (PMID 33028409)
- Pals2: reported as Mpp6; experiment (PMID 33028409)
- Slc30a10: experiment (PMID 33028409)
- Gldc (glycine decarboxylase): experiment (PMID 33028409)
- Paqr4 (progestin and adipoQ receptor family member IV): experiment (PMID 33028409)
- Tpm2: experiment (PMID 33028409)
- Hsdl2 (hydroxysteroid dehydrogenase like 2): experiment (PMID 33028409)
- Dhtkd1: experiment (PMID 33028409)
- Abhd4: experiment (PMID 33028409)
- Wdr35: experiment (PMID 33028409)
- Top2a (topoisomerase (DNA) II alpha): experiment (PMID 34314531)
- Dnajc25: experiment (PMID 33028409)
- Phyhipl: experiment (PMID 33028409)
- Abat: experiment (PMID 33028409)
- Snta1: experiment (PMID 33028409)
- Echdc2: experiment (PMID 33028409)
- Myh11: experiment (PMID 33028409)
- Dgkb: experiment (PMID 33028409)
- Pomt1: experiment (PMID 33028409)
- Mthfd1: experiment (PMID 33028409)
- Ccdc88c: experiment (PMID 33028409)
- Gpam: experiment (PMID 33028409)
- Rasa2: experiment (PMID 33028409)
- Sorbs1: experiment (PMID 33028409)
- Slc2a1: experiment (PMID 33028409)
- Vcl: experiment (PMID 33028409)
- Gpm6a: experiment (PMID 33028409)
- Itprid2: reported as Ssfa2; experiment (PMID 33028409)
- Ptpmt1: experiment (PMID 33028409)
- Acadl: experiment (PMID 33028409)
- Itm2c: experiment (PMID 33028409)
- Fut9: experiment (PMID 33028409); single-cell sequencing (PMID 29024657)
- Agfg2: experiment (PMID 33028409)
- Klhdc8b: experiment (PMID 33028409)
- Echdc1: experiment (PMID 33028409)
- Abr: experiment (PMID 33028409)
- Ppic: experiment (PMID 33028409)
- Plcd4: experiment (PMID 33028409); single-cell sequencing (PMID 29024657)
- Fabp7: experiment (PMID 33028409, 33275875)
- Ptprf: experiment (PMID 33028409)
- Abhd3: experiment (PMID 33028409)
- SCL6A11: experiment (PMID 32221280)
- Bbox1: experiment (PMID 33028409)
- Gcdh: experiment (PMID 33028409)
- Slc1a2: experiment (PMID 32744501)
- Cox6b1: experiment (PMID 33028409)
- Ston2: experiment (PMID 33028409)
- Ivd (isovaleryl coenzyme A dehydrogenase): experiment (PMID 33028409)
- Adcy2: experiment (PMID 33028409)
- Dhx32: experiment (PMID 33028409)
- Abcd3: experiment (PMID 33028409)
- Slc25a42 (solute carrier family 25, member 42): experiment (PMID 33028409)
- Mgst1: experiment (PMID 33028409)
- Cyp4f16: experiment (PMID 33028409)
- Hmgn1: experiment (PMID 33028409)
- Vtn: experiment (PMID 33028409)
- Traf3: experiment (PMID 33028409)
- Pls1: experiment (PMID 33028409)
- Itga1: experiment (PMID 33028409)
- Arhgap26: experiment (PMID 33028409)
- Sparcl1 (SPARC-like 1): experiment (PMID 30625322, 33028409)
- Slc7a2: experiment (PMID 33028409)
- Romo1: experiment (PMID 33028409)
- Kcnn2: experiment (PMID 33028409)
- Id4: experiment (PMID 34719691)
- Parva: experiment (PMID 33028409)
- Gfap: experiment (PMID 30886411, 31937309, 32327644, 32490811, 32866962, 32892753, 33028409, 34314531, 34465358, 34465367, 34598318)
- Gpc5: experiment (PMID 32866962)
- Mras: experiment (PMID 33028409)
- Mid1ip1: experiment (PMID 33028409)
- Coprs: experiment (PMID 33028409)
- Ca5b: reported as Ca5b; experiment (PMID 33028409)
- Olig4: experiment (PMID 35063020)
- Acsf2: experiment (PMID 33028409)
- Fkbp10: experiment (PMID 33028409)
- Elmo2: experiment (PMID 33028409)
- Cap2: experiment (PMID 33028409)
- Acox1: experiment (PMID 33028409)
- Chst2: experiment (PMID 33028409)
- Etfa: experiment (PMID 33028409)
- Sash1: experiment (PMID 33028409)
- Glutamine Synthetase: experiment (PMID 32203496)
- Scd2: experiment (PMID 33028409)
- Itpkb: experiment (PMID 33028409)
- Mcc: experiment (PMID 33028409)
- Fzd2: single-cell sequencing (PMID 29024657)
- Fn1: experiment (PMID 33028409)
- Aldoc: experiment (PMID 34719691)
- Jak1: experiment (PMID 33028409)
- Itih5: experiment (PMID 33028409)
- Tom1l1: experiment (PMID 33028409)
- Igsf1: experiment (PMID 33028409)
- Aldh5a1: experiment (PMID 33028409)
- Pipox (pipecolic acid oxidase): experiment (PMID 33028409)
- Rida: reported as Hrsp12; experiment (PMID 33028409)
- Cntfr: experiment (PMID 33028409)
- Lamb2: experiment (PMID 33028409)
- Sar1b: experiment (PMID 33028409)
- Dlgap1: experiment (PMID 33028409)
- Acad11: experiment (PMID 33028409)
- Oplah: experiment (PMID 33028409)
- Zhx3: experiment (PMID 33028409)
- Evi5: experiment (PMID 33028409)
- Serhl: experiment (PMID 33028409)
- Retsat: experiment (PMID 33028409)
- Erbin: reported as Erbb2ip; experiment (PMID 33028409)
- Txnrd3: experiment (PMID 33028409)
- Arhgap5: experiment (PMID 33028409)
- Hadha: experiment (PMID 33028409)
- Ephx2: experiment (PMID 33028409)
- Cat: experiment (PMID 33028409)
- Mcee: experiment (PMID 33028409)
- Phka1: experiment (PMID 33028409)
- Magt1: experiment (PMID 33028409)
- Appl2: experiment (PMID 33028409)
- Gstt1: experiment (PMID 33028409)
- Hdhd5: reported as Cecr5; experiment (PMID 33028409)
- Slc20a2: experiment (PMID 33028409)
- Smdt1: experiment (PMID 33028409)
- Adhfe1: experiment (PMID 33028409)
- Nudt7: experiment (PMID 33028409)
- Glul: experiment (PMID 30936163, 31033049, 32744501, 33028409, 34314531, 34942400)
- Kbtbd11: experiment (PMID 33028409)
- Acyp2: experiment (PMID 33028409)
- Lifr: experiment (PMID 33028409)
- Nebl: experiment (PMID 33028409)
- Synm: experiment (PMID 33028409)
- Jam2 (junction adhesion molecule 2): experiment (PMID 33028409)
- Ndrg2: experiment (PMID 33028409, 34549820)
- Aldh6a1: experiment (PMID 33028409)
- Ift140: experiment (PMID 33028409)
- Ephb3: experiment (PMID 33028409)
- Fermt2: experiment (PMID 33028409)
- Slc1a3: experiment (PMID 31680060)
- Psph: experiment (PMID 33028409)
- Vezt: experiment (PMID 33028409)
- Aldh1a1: experiment (PMID 33028409)
- Slc6a9: experiment (PMID 31411560, 33028409)
- Arhgef26: experiment (PMID 33028409)
- Actr3b: experiment (PMID 33028409)
- Pdzd11: experiment (PMID 33028409)
- Gja1: experiment (PMID 30625322, 31411560, 32866962, 33028409, 33854507, 34314531, 34488832, 34549820, 34624220, 35038242, 35061297, 35136958); single-cell sequencing (PMID 29024657)
- Gpx8: experiment (PMID 33028409)
- GLAST1: experiment (PMID 33068318)
- Higd1a: experiment (PMID 33028409)
- Cldn10: experiment (PMID 34942400); single-cell sequencing (PMID 29024657)
- Agrn: experiment (PMID 33028409)
- Trpm3: experiment (PMID 33028409)
- Plpp3: reported as Ppap2b; experiment (PMID 33028409, 33854507)
- Atp1a2 (ATPase, Na+/K+ transporting, alpha 2 polypeptide): experiment (PMID 33028409)
- Cyp2d22: experiment (PMID 33028409)
- Phkg1: experiment (PMID 33028409)
- Myorg: reported as Kiaa1161; experiment (PMID 33028409)
- Nudt19: experiment (PMID 33028409)
- Kif1b: experiment (PMID 33028409)
- Plec: experiment (PMID 33028409)
- Rcn2: experiment (PMID 33028409)
- Tmem229a: experiment (PMID 33028409)
- Sag: experiment (PMID 33028409)
- Ahcyl2 (S-adenosylhomocysteine hydrolase-like 2): experiment (PMID 33028409)
- Scp2: experiment (PMID 33028409)
- Mink1: experiment (PMID 33028409)
- Ddt (D-dopachrome tautomerase): experiment (PMID 33028409)
- Lrch3: experiment (PMID 33028409)
- Pygb: experiment (PMID 33028409)
- Neuron-specific enolase: experiment (PMID 11455251)
- Ppp1r3d: experiment (PMID 33028409)
- Gstk1: experiment (PMID 33028409)
- Pxmp4: experiment (PMID 33028409)
- Tulp3: experiment (PMID 33028409)
- Prkd1 (protein kinase D1): experiment (PMID 33028409)
- F3: experiment (PMID 33028409)
- Uaca: experiment (PMID 33028409)

Cell Ontology: CL:0000127
Papers: Differentiation of transplanted bone marrow cells in the adult mouse brain. Transplantation 2001 (PMID 11455251) | A transcriptome database for astrocytes, neurons, and oligodendrocytes: a new resource for understanding brain development and function. The Journal of neuroscience : the official journal of the Society for 2008 (PMID 18171944) | Toll-like receptor 4-dependent upregulation of cytokines in a transgenic mouse model of Alzheimer's disease. Journal of neuroinflammation 2008 (PMID 18510752) | A new monoclonal antibody, A3B10, specific for astrocyte-lineage cells recognizes calmodulin-regulated spectrin-associated protein 1 (Camsap1). Journal of neuroscience research 2008 (PMID 18756519) | AQP4 gene deletion in mice does not alter blood-brain barrier integrity or brain morphology. Neuroscience 2009 (PMID 19345723) | Chronic exercise ameliorates the neuroinflammation in mice carrying NSE/htau23. Biochemical and biophysical research communications 2011 (PMID 21329662) | The astrocytic lineage marker calmodulin-regulated spectrin-associated protein 1 (Camsap1): phenotypic heterogeneity of newly born Camsap1-expressing cells in injured mouse brain. The Journal of comparative neurology 2011 (PMID 22095662) | Phenotype, differentiation, and function differ in rat and mouse neocortical astrocytes cultured under the same conditions. Journal of neuroscience methods 2012 (PMID 23026192)
